Organism: Canis lupus familiaris
Source: Gene Ontology annotations
Aspect: biological process
Evidence codes: IBA biological aspect of ancestor; IEA electronic annotation

Genes annotated directly: involved in, IEA (4):
- SLC38A5 (solute carrier family 38 member 5)
- SLC1A5 (solute carrier family 1 member 5)
- SLC38A7 (solute carrier family 38 member 7)
- SLC38A9 (solute carrier family 38 member 9)

Genes annotated directly: involved in, IBA; IEA (4):
- SLC38A6 (solute carrier family 38 member 6)
- SLC38A1 (solute carrier family 38 member 1)
- SLC38A2 (solute carrier family 38 member 2)
- SLC38A3 (solute carrier family 38 member 3)

GO term: L-glutamine transport
The directed movement of glutamine, 2-amino-4-carbamoylbutanoic acid, into, out of or within a cell, or between cells, by means of some agent such as a transporter or pore.
Identifier: GO:0006868
Parent terms: is a neutral amino acid transport; is a L-amino acid transport
Child terms with annotated genes: L-glutamine secretion (1); L-glutamine import across plasma membrane (2)
